Organism: Danio rerio
Source: Gene Ontology annotations
Aspect: cellular component
Evidence codes: ISS sequence or structural similarity

Genes annotated directly (1):
- igf2bp1 (insulin like growth factor 2 mRNA binding protein 1): part of, ISS

GO term: CRD-mediated mRNA stability complex
A protein complex that binds to, and promotes stabilization of, mRNA molecules containing the coding region instability determinant (CRD). In human, it may consist of IGF2BP1, HNRNPU, SYNCRIP/HNRNPQ, YBX1, and DHX9.
Identifier: GO:0070937
Synonyms: coding-region determinant of instability-mediated mRNA stability complex; coding-region instability determinant -mediated mRNA stability complex
Parent terms: is a intracellular protein-containing complex
